# selenium compound metabolic process

Organism: Homo sapiens
Source: Gene Ontology annotations
Aspect: biological process
Evidence codes: IEA electronic annotation

The chemical reactions and pathways involving compounds that contain selenium, such as selenocysteine.

Genes annotated directly: involved in, IEA (8):
EEFSEC, HNMT, INMT, TXNRD1, SARS1, SECISBP2, SEPSECS, CTH

Identifier: GO:0001887
Synonyms: selenium compound metabolism; selenium metabolic process; selenium metabolism
Parent terms: is a metabolic process
